Organism: Homo sapiens
Source: DisGeNET, all sources
Class: Neoplastic Process

Score 0.3 or more (2):
KMT2A, FLT3

Score below 0.1, mostly text-mined (35):
BCR ABL1 TRBV20OR9-2 KAT6A MLLT10 NCOA2 ZNF384 ATM OPN1SW BTG1 RUNX1 CD34 CDKN2A DNMT3A EP300 ERCC1 FCGR1A FGFR1 IGH IL6 IL6ST JAK1 KIT MLLT1 MTHFR
GNE NRAS SCT WT1 TAF15 ADAMTS2 LRPPRC SLCO6A1 P2RY8 GSTK1

Disease: Mixed phenotype acute leukemia
UMLS: C2826025
